microRNA set: GO0048853 forebrain morphogenesis
Species: Mus musculus
Database: miEAA, miRWalk GO mature

microRNAs (26):
mmu-miR-103-3p mmu-miR-125b-5p mmu-miR-128-3p mmu-miR-137-3p mmu-miR-149-5p mmu-miR-15a-5p mmu-miR-17-5p mmu-miR-18a-5p mmu-miR-19b-3p mmu-miR-205-5p mmu-miR-20a-5p mmu-miR-214-3p mmu-miR-216a-5p mmu-miR-217-5p mmu-miR-21a-5p mmu-miR-223-3p mmu-miR-24-3p mmu-miR-301b-3p mmu-miR-324-5p mmu-miR-326-3p mmu-miR-34b-5p mmu-miR-466h-5p mmu-miR-486a-5p mmu-miR-541-5p mmu-miR-758-3p
mmu-miR-9-5p
